premature ovarian failure 18
Homo sapiens, GenCC gene-disease validity submissions

Identifier: MONDO:0030939

Genes (1):
- C14orf39 (chromosome 14 open reading frame 39): limited (unknown, Labcorp Genetics (formerly Invitae)) PMID:33508233
